microRNA set: TRMT5
Species: Homo sapiens
Database: miEAA, miRTarBase mature

microRNAs (64):
hsa-miR-103a-2-5p, hsa-miR-1286, hsa-miR-1324, hsa-miR-153-5p, hsa-miR-203a-3p, hsa-miR-205-3p, hsa-miR-20a-3p, hsa-miR-222-3p, hsa-miR-299-3p, hsa-miR-3161, hsa-miR-3163, hsa-miR-3166, hsa-miR-340-5p, hsa-miR-3622b-5p, hsa-miR-3646, hsa-miR-3713, hsa-miR-3960, hsa-miR-4265, hsa-miR-4267, hsa-miR-4269, hsa-miR-4296, hsa-miR-4314, hsa-miR-4322, hsa-miR-4436a, hsa-miR-4467,
hsa-miR-4477a, hsa-miR-4514, hsa-miR-4642, hsa-miR-4667-5p, hsa-miR-4671-5p, hsa-miR-4686, hsa-miR-4692, hsa-miR-4700-5p, hsa-miR-4720-5p, hsa-miR-4732-3p, hsa-miR-4742-5p, hsa-miR-4764-5p, hsa-miR-4799-3p, hsa-miR-5000-3p, hsa-miR-5197-5p, hsa-miR-544a, hsa-miR-548a-3p, hsa-miR-548ar-3p, hsa-miR-548az-3p, hsa-miR-548e-3p, hsa-miR-548f-3p, hsa-miR-548g-3p, hsa-miR-5582-3p, hsa-miR-5586-5p, hsa-miR-5588-5p,
hsa-miR-587, hsa-miR-599, hsa-miR-637, hsa-miR-6715b-5p, hsa-miR-6721-5p, hsa-miR-6770-3p, hsa-miR-6808-5p, hsa-miR-6828-5p, hsa-miR-6893-5p, hsa-miR-7155-5p, hsa-miR-8072, hsa-miR-8089, hsa-miR-873-5p, hsa-miR-940
